Organism: Homo sapiens
Source: GenCC gene-disease validity submissions

Genes (1):
- SYCP2 (synaptonemal complex protein 2): strong (autosomal dominant, PanelApp Australia) PMID:31866047 PMID:32092049

Disease: spermatogenic failure 1
Identifier: MONDO:0009776
